Ochotona thomasi: curated Gene Ontology annotations
Source: UniProt-GOA
Evidence codes: ISS sequence or structural similarity

mitochondrial inner membrane (cellular component, GO:0005743)
- MT-CYB (Cytochrome b): located in, ISS
